# Halperin-Birk syndrome

Organism: Xenopus laevis
Source: Alliance of Genome Resources disease annotations
Evidence codes: IEA electronic annotation

A syndrome characterized by structural brain defects, spastic quadriplegia with multiple contractures, profound developmental delay, seizures, dysmorphism, cataract, and optic nerve atrophy that has material basis in homozygous mutation in the SEC31A gene on chromosome 4q21.22.

Associated genes (1):
- sec31a.L (SEC31 homolog A, COPII coat complex component L homeolog): implicated via orthology, IEA based on SEC31A (Hsa)

Identifier: DOID:0070539
Synonyms: HLBKS; NEDSOSB; neurodevelopmental disorder with spastic quadriplegia, optic atrophy, seizures, and structural brain anomalies; SEC31A-RELATED CONDITION
Parent terms: is a autosomal recessive disease; is a spastic quadriplegic cerebral palsy; is a epilepsy; is a syndrome; is a optic atrophy; is a Neurodevelopmental Disorders
